Joubert syndrome with hepatic defect ORPHA:1454
Homo sapiens, Enrichr library Orphanet Augmented 2021

Set type: genes associated with a disease
Resource: http://www.orphadata.org/

Genes (102):
- INPP5E (inositol polyphosphate-5-phosphatase E)
- FAM161A (FAM161 centrosomal protein A)
- NPHP1 (nephrocystin 1)
- TUSC3 (tumor suppressor candidate 3)
- ZFHX4 (zinc finger homeobox 4)
- DYNC1H1 (dynein cytoplasmic 1 heavy chain 1)
- KIAA1549 (KIAA1549)
- IFT22 (intraflagellar transport 22)
- WDR35 (WD repeat domain 35)
- MOK (MOK protein kinase)
- FTO (FTO alpha-ketoglutarate dependent dioxygenase)
- IFT80 (intraflagellar transport 80)
- MAP1B (microtubule associated protein 1B)
- IFT81 (intraflagellar transport 81)
- DZIP3 (DAZ interacting zinc finger protein 3)
- LCA5 (lebercilin LCA5)
- RPGRIP1L (RPGRIP1 like)
- ACACA (acetyl-CoA carboxylase alpha)
- DNAH5 (dynein axonemal heavy chain 5)
- IFT56 (intraflagellar transport 56)
- ARMC9 (armadillo repeat containing 9)
- MYH10 (myosin heavy chain 10)
- IQCH (IQ motif containing H)
- PCNX4 (pecanex 4)
- EFHC1 (EF-hand domain containing 1)
- DOCK7 (dedicator of cytokinesis 7)
- CEP89 (centrosomal protein 89)
- CEP290 (centrosomal protein 290)
- FAM227A (family with sequence similarity 227 member A)
- CCDC40 (coiled-coil domain 40 molecular ruler complex subunit)
- TMEM67 (transmembrane protein 67)
- TMTC3 (transmembrane O-mannosyltransferase targeting cadherins 3)
- GPR161 (G protein-coupled receptor 161)
- IFT54 (intraflagellar transport 54)
- RAB40A (RAB40A, member RAS oncogene family)
- ODAD2 (outer dynein arm docking complex subunit 2)
- TCTN1 (tectonic family member 1)
- ENAH (ENAH actin regulator)
- IPO9 (importin 9)
- DYNC2H1 (dynein cytoplasmic 2 heavy chain 1)
- CPLANE1 (ciliogenesis and planar polarity effector complex subunit 1)
- MID1 (midline 1)
- ZC3H14 (zinc finger CCCH-type containing 14)
- LRRC49 (leucine rich repeat containing 49)
- CEP126 (centrosomal protein 126)
- PGAP1 (post-GPI attachment to proteins inositol deacylase 1)
- CFAP263 (cilia and flagella associated protein 263)
- TCTN2 (tectonic family member 2)
- ALMS1 (ALMS1 centrosome and basal body associated protein)
- SIX4 (SIX homeobox 4)
- PLEKHA5 (pleckstrin homology domain containing A5)
- TTC8 (tetratricopeptide repeat domain 8)
- HACD3 (3-hydroxyacyl-CoA dehydratase 3)
- MDH1B (malate dehydrogenase 1B)
- DCBLD2 (discoidin, CUB and LCCL domain containing 2)
- FAT1 (FAT atypical cadherin 1)
- STXBP4 (syntaxin binding protein 4)
- FRMD5 (FERM domain containing 5)
- LRRIQ1 (leucine rich repeats and IQ motif containing 1)
- SAMD15 (sterile alpha motif domain containing 15)
- FARP1 (FERM, ARH/RhoGEF and pleckstrin domain protein 1)
- HECTD2 (HECT domain E3 ubiquitin protein ligase 2)
- NCKAP1 (NCK associated protein 1)
- TP53BP1 (tumor protein p53 binding protein 1)
- CDON (cell adhesion associated, oncogene regulated)
- KIF3A (kinesin family member 3A)
- SRGAP1 (SLIT-ROBO Rho GTPase activating protein 1)
- CEP97 (centrosomal protein 97)
- BMPR1A (bone morphogenetic protein receptor type 1A)
- INTU (inturned planar cell polarity protein)
- NEK10 (NIMA related kinase 10)
- DNAL1 (dynein axonemal light chain 1)
- DHX57 (DExH-box helicase 57)
- URB1 (URB1 ribosome biogenesis factor)
- DZIP1 (DAZ interacting zinc finger protein 1)
- RCN2 (reticulocalbin 2)
- CEP112 (centrosomal protein 112)
- RASSF8 (Ras association domain family member 8)
- CC2D2A (coiled-coil and C2 domain containing 2A)
- EML1 (EMAP like 1)
- TMEM231 (transmembrane protein 231)
- TMEM237 (transmembrane protein 237)
- FBXL2 (F-box and leucine rich repeat protein 2)
- IFT172 (intraflagellar transport 172)
- GPR135 (G protein-coupled receptor 135)
- PTPN14 (protein tyrosine phosphatase non-receptor type 14)
- ABI2 (abl interactor 2)
- PACRGL (parkin coregulated like)
- AHI1 (Abelson helper integration site 1)
- PYGO1 (pygopus family PHD finger 1)
- FER (FER tyrosine kinase)
- TTLL5 (tubulin tyrosine ligase like 5)
- UGGT2 (UDP-glucose glycoprotein glucosyltransferase 2)
- ZNF462 (zinc finger protein 462)
- TLCD5 (TLC domain containing 5)
- ANKRD26 (ankyrin repeat domain 26)
- USP46 (ubiquitin specific peptidase 46)
- ENO4 (enolase 4)
- WDR19 (WD repeat domain 19)
- FAXC (failed axon connections homolog, metaxin like GST domain containing)
- ZNF286A (zinc finger protein 286A)
- TEAD1 (TEA domain transcription factor 1)
